cellular response to fibroblast growth factor stimulus
Sus scrofa, Gene Ontology annotations

Any process that results in a change in state or activity of a cell (in terms of movement, secretion, enzyme production, gene expression, etc.) as a result of an fibroblast growth factor stimulus.

Identifier: GO:0044344
Synonyms: cellular response to FGF stimulus
Parent terms: is a cellular response to growth factor stimulus; is a response to fibroblast growth factor
Child terms with annotated genes: fibroblast growth factor receptor signaling pathway (34)
Aspect: biological process
Evidence codes: IEA electronic annotation

Genes annotated directly: involved in, IEA (9):
IQGAP1, CCL2, HYAL1, CXCL8, FGFR1, NDNF, CD44, HYAL2, DLL4

Further genes annotated to more specific terms (32):
FGF4, FGF20, FGF23, FGF3, FGF6, PTPN11, SHCBP1, FLRT3, FGF7, CHRD, FGF1, FLRT1, FGF10, RAB14, FGF5, FGF18, A0A286ZJU7, FGF9, FGFR4, FGF17, FGF19, KL, FRS3, FLRT2, FGF2,
CHURC1, FGFRL1, FGF22, FGFR3, FGFR2, TRIM71, FGF16
